Set: regulation of interleukin-8 biosynthetic process
Species: Homo sapiens
Database: Harmonizome dataset GO Biological Process Annotations
Description: Any process that modulates the frequency, rate or extent of the chemical reactions and pathways resulting in the formation of interleukin-8. (Gene Ontology, GO_0045414)
Link: http://amigo.geneontology.org/amigo/term/GO:0045414
Set type: biological process
Association: gene-biological process associations from curated gene annotations
Measurement: association by literature curation

Genes (12):
- BCL3 (BCL3 transcription coactivator)
- KLF4 (KLF transcription factor 4)
- IL17F (interleukin 17F)
- TLR8 (toll like receptor 8)
- MAP2K5 (mitogen-activated protein kinase kinase 5)
- BCL10 (BCL10 immune signaling adaptor)
- PRG3 (proteoglycan 3, pro eosinophil major basic protein 2)
- TLR7 (toll like receptor 7)
- TNF (tumor necrosis factor)
- APOA2 (apolipoprotein A2)
- TLR4 (toll like receptor 4)
- ELANE (elastase, neutrophil expressed)
